# negative regulation of cell fate specification

Organism: Drosophila melanogaster
Source: Gene Ontology annotations
Aspect: biological process
Evidence codes: IMP mutant phenotype

Any process that restricts, stops or prevents a cell from adopting a specific cell fate.

Genes annotated directly (4):
- bun (bunched): involved in, IMP PMID:10648233
- chm (chameau): involved in, IMP PMID:22412942
- eya (eyes absent): involved in, IMP PMID:12403709
- wg (wingless): involved in, IMP PMID:16469971

Further genes annotated to more specific terms (11):
Abd-B, aop, chn, ed, eve, lqf, mir-14, pnt, S6kII, salm, Su(H)

Identifier: GO:0009996
Synonyms: down regulation of cell fate specification; down-regulation of cell fate specification; downregulation of cell fate specification; suppression of cell fate
Parent terms: is a negative regulation of cell fate commitment; is a regulation of cell fate specification
Regulates: negatively regulates cell fate specification
Child terms with annotated genes: negative regulation of terminal cell fate specification, open tracheal system (3); negative regulation of fusion cell fate specification (2); negative regulation of compound eye cone cell fate specification (3); negative regulation of cardiac cell fate specification (4)
